Organism: Drosophila melanogaster
Source: Gene Ontology annotations
Aspect: biological process
Evidence codes: IBA biological aspect of ancestor; IEA electronic annotation; IMP mutant phenotype

Genes annotated directly (2):
- Zip99C (Zinc/iron regulated transporter-related protein 99C): involved in, IEA
- Mvl (Malvolio): involved in, IMP PMID:21346125; IBA

Further genes annotated to more specific terms (11):
CG5157, Mrp5, CG7627, Mco4, CG13077, Hmt-1, CG13078, Fer2LCH, mfrn, Fer1HCH, ABCB7

GO term: iron ion transmembrane transport
A process in which an iron ion is transported from one side of a membrane to the other by means of some agent such as a transporter or pore.
Identifier: GO:0034755
Synonyms: iron ion membrane transport; transmembrane iron transport
Parent terms: is a iron ion transport; is a monoatomic cation transmembrane transport
Child terms with annotated genes: heme transmembrane transport (3); iron import into the mitochondrion (1); iron ion import across plasma membrane (6); iron-sulfur cluster transmembrane transport (1)
